# copper chaperone activity

Organism: Xenopus tropicalis
Source: Gene Ontology annotations
Aspect: molecular function
Evidence codes: IBA biological aspect of ancestor; IEA electronic annotation

Directly binding to and delivering copper ions to a target protein.

Genes annotated directly (3):
- atox1 (antioxidant 1 copper chaperone): enables, IBA
- cox17 (cytochrome c oxidase copper chaperone COX17): enables, IEA; IBA
- sco1 (synthesis of cytochrome C oxidase 1): enables, IEA

Further genes annotated to more specific terms (1):
- ccs (copper chaperone for superoxide dismutase)

Identifier: GO:0016531
Synonyms: copper carrier activity
Parent terms: is a metallochaperone activity
Child terms with annotated genes: superoxide dismutase copper chaperone activity (1)
